Set: CBC642 (CC2D1B)
Species: Homo sapiens
Database: Harmonizome dataset NURSA Protein Complexes
Set type: protein complex
Association: protein-protein complex associations by identification of protein in complex recovered using IP-MS
Measurement: protein complex by immuno-precipitation followed by mass spectrometry

Genes (218):
C4B, MSH6, AKTIP, SFPQ, TNPO2, TUBA1C, TUBB2A, TUBB7P, ARL1, EIF4A2, CLASP1, TCOF1, DMAP1, RAVER1, RRM2B, DHX15, KPNB1, EIF2S2, HELLS, DDX56, DARS1, RXRA, RBM39, DDX3Y, GTF2IRD1,
NOP58, ACTG1, EIF2S3, GTF3C5, DDIT4, FNBP4, RPA1, PCBP3, RPS8, ARHGEF2, DDX47, CTNND1, RFC1, ANKRD33, CCT2, CNOT9, NOP56, RPRD2, PCBP1, CCAR2, MATR3, WAPL, HNRNPM, ACTG2, ARFGAP2,
PTBP1, RRM2, RBBP7, DDX17, EIF4A3, ELAVL1, CCT4, DKC1, RBM17, A2M, MKI67, CHERP, MOB1A, EXOSC9, CKAP5, DDX19A, POLR1A, GPS2, EIF2S1, TRIM28, PRPF40A, SCN7A, ATP7A, HSPA1L, WIZ,
RXRB, RUVBL1, DCD, TAF6, RFC5, RFC4, KPNA1, WEE1, GTF2I, CNOT1, HNRNPH1, HDAC1, TUBB4B, NOLC1, SYMPK, DDX42, DHX9, HSPA5, EIF4G1, SPTBN1, HSPB1, LMNA, RPLP0, POLR1C, HNRNPLL,
EIF2B4, SLC16A6, PARP1, SMC3, U2AF1, DDX5, LOC100131310, TOP2A, COPZ1, HSPD1, PUF60, PRPF19, POLR2E, ACTR5, COIL, RBM14, RUVBL2, SMARCA4, U2AF2, NUMA1, NUCLEOLIN, HSPA2, UBQLN4, NAT10, NHP2,
PKP3, GTF2IRD2B, AMOTL1, U2SURP, GTF3C4, PAXIP1, CCT6A, HNRNPC, CSNK2A1, MSH2, MIDEAS, TUBB6, DDX39A, XPO1, CCT3, HDAC2, POLR1G, PDS5A, CNOT10, INTS1, HCFC1, HSP90AB1, FLYWCH1, PRDX6, INTS10,
POLR1E, SP1, GCN1, HOOK1, ANLN, DDX21, HSPA6, ISY1, FBL, RANGAP1, DNM3, LAS1L, GTF3C2, EEF1A1, RACGAP1, FGF20, TRIP12, KIF14, EEF1A2, RFC3, POLR1B, GUCA1B, NELFCD, HLTF, KIF23,
KIF2C, TUBA3E, DDX46, NES, NUP93, TOP2B, RBM25, SCAF8, MTA2, GTF3C1, SMARCC2, PCBP2, IQGAP1, HNRNPK, WRNIP1, DNTTIP1, RFC2, GTF3C3, KHDRBS1, HNRNPU, TOP1, UBA52, SMC2, WDR5, NCAPG,
SMARCA5, MYBBP1A, DSP, RAD21, TUBB, CLASP2, API5, RIF1, HSPA1B, B3GNT8, HSPA8, CSE1L, DNM2, CC2D1B, TRIP13, TYMP, HSP90AA1, DDX52
